Gene set: NR2F2 human tf ARCHS4 coexpression
Species: Homo sapiens
Database: Enrichr library ARCHS4 TFs Coexp
Set type: genes whose expression correlates most with the named gene across public RNA-seq samples
Resource: http://amp.pharm.mssm.edu/archs4

Genes (299):
TIMP2, ANO6, BEST1, TSPAN9, RBFOX2, GPC1, AAMDC, LAMB1, SYDE1, CITED2, RP11-456J20.1, RPL23AP24, EVA1B, GLIS2, FBXO44, TLE1, RBMS2, PCDH18, CCN1, SEMA3C, OBSL1, FOXC2, MEOX2, INSYN2A, ARHGAP23,
CSNK1E, MSMO1, RP11-989E6.13, CDH11, SEPTIN11, SPATA2P1, NTRK2, C10orf53, APCDD1, TBX2, TRIOBP, SOX2, CD151, NR2F1, MS4A2, SDCBPP1, GABRE, TAC4, EMC8, PTMS, RP11-12A20.7, CFAP210, GDF15, ZNF503, CDK15,
GDF7, SIX5, CAVIN1, ZDHHC11B, SLC4A5, VIM, IGF2BP2, POGLUT3, TBC1D16, LHFPL6, SZRD1, PHACTR2P1, MAGI2, SERPINH1, CACNB3, RP11-1166P10.1, BMF, MYOF, EMILIN3, CALD1, RP11-283C24.2, KLHL17, CLCN2, IER5L, IGFBP4,
MRC2, WWTR1, EHD2, YAP1, IRS1, ARHGAP39, COL4A2, WDR35, LRRC77P, PSMA7, EN2, POFUT2, RP11-12A20.4, UPF3B, TEAD3, DCTN5, MIB2, RP11-727A23.1, RAB35, HOXD11, MARVELD1, COL5A2, EXT1, FZD2, MTA1,
NCOA3, SORCS1, WIF1, LAMC1, SLC12A4, C19orf81, ANKRD11, WLS, CCN5, FIGN, DLGAP4, TMEM184B, FKBP10, ADAMTS1, CKAP4, LZTS2, CUEDC1, IDO2, SIX1, PXDN, COL5A1, FOXD1, AC009336.19, DAG1, FUNDC2,
FZD1, AFAP1, STC2, MARCKSL1, RILPL1, AC007325.3, RPL37, SOWAHC, PARVA, C12orf75, MCU, HES5, SLC35G3, ARHGAP8, MXRA7, SMAD3, PBX1, SH3BP4, TNRC18, CTB-78O21.1, MXRA8, MTND4P13, PABPN1, MARCHF3, RTL8C,
SPATA2L, ZNF703, WNT9A, TMF1, HOXD10, TEAD1, COL6A1, MTND6P5, EVI5, TRAM2, RCC1L, HRK, THUMPD3, WDR27, PEX10, SDK1, HOXD4, CDC42BPB, EDC4, AC023491.1, ZNF618, C1QL2, MVK, RAB11FIP3, LAMA4,
COPG1, PEX5, ODC1, LTBR, CADM4, AP2A2, RPL23P2, ABL1, WFS1, SNTB2, EPHB2, NAB1, BCAR1, RP1-130L23.1, NBPF9, KANK2, DHRS1, LOXL2, FSTL1, AMOTL2, HS3ST3A1, CHST3, TFAP2A, CRIM1, SPAG8,
PCGF2, MAP4K4, NUP98, PDGFRB, FOXI2, SERPINA10, FOXC1, TOB2, FZD9, TPBG, AMOTL1, TSPAN14, INHBB, ADAMTSL1, ADGRA2, GFRA1, FGFRL1, SPATA13, RP11-697H9.5, KDELR1, TREML2, SELENON, LY6G6E, SPATA33, CABLES1,
LAMB2, RHBDF1, NGRN, RAB13, CCND1, KIF9, SCARF2, CLDN16, PHF21A, FKBP14, RP3-393P12.1, NLRP11, NUMBL, VEGFA, IRX1, EVC, NRBP2, TBX3, SMTN, RP11-235D19.2, SLC33A1, TAB1, CDC42EP1, ECE1, MYO5A,
ADAMTS12, RAI14, MYO1C, KASH5, DKK2, PHF2, F2R, CDC50B, PTH1R, PRDM6, NMRK1, EDNRA, DUSP16, HOXD1, NEO1, RPL7P41, CFAP90, SGO2, ATN1, FAM180B, ZSCAN18, PCOLCE, DDR2, GAS2L1, POU3F4,
NHERF2, NID2, BGN, TGFB2, TTC3, NXN, BAG6, PAK4, GABRB2, NLGN2, BRD4, NR2E1, NFATC4, TMTC2, P3H3, DLC1, KIRREL1, MYEF2, ARHGEF17, NID1, PLOD1, AC098614.2, WIZ, HOXD9
